FOXP1 (forkhead box P1)
Homo sapiens, ChEA3 tissue library, circulatory

Content: genes co-expressed with the factor in samples of this tissue

Co-expressed genes (300):
RNF168, GDPGP1, NCALD, KCNJ15, SHOX, USP8, NDUFV3, PLEKHA3, PARD6B, DNASE1, SLC25A37, GMFB, RAD54L2, YIPF4, PSG2, RP11-38O23.4, UBE2W, FBXL18, ZNF397, STAG2, FLVCR1, RPS6KA5, CXCL14, ZNF26, RIPOR2,
KIN, TNFSF13B, CEBPZOS, RPSAP48, ZC3H8, LRAT, SHISAL2A, CNOT6L, MSX1, TRIM13, CACNA1D, BMPR1B, SLC13A5, RP11-44M6.3, CD47, ZNF713, CYP4F8, NEUROD2, NANOG, SSTR2, RP11-217O12.1, RO60, SLC35E3, C5AR2, NPM1P40,
SCIN, KRABD5, MAVS, GON4L, ZNG1C, S1PR2, HLA-DQA1, METTL21A, ZNF383, KLHL33, BTBD7P1, SAG, TCEANC, ZNF665, DPPA4, ATAD3C, SRSF6, C15orf40, ATXN3, C4orf36, ZNF506, MARVELD2, ZNF527, IL15, GPM6A,
PDE11A, TPH1, ZNF566, EML6, FAM221A, FAM227A, ZNF419, BTBD9, SUZ12P1, ZNF660, DBP, LRRC74B, ZNF8, HEPACAM, ZNF440, PTAFR, PIAS2, DMAC2L, GPR85, DNAL1, PLCE1, FBXL20, ZNF121, MAFF, ZNF556,
PLXDC1, FAM184B, ZNF302, ZNF652, ZNF101, ZC3H12D, USP49, RC3H1, ZNF431, GPR83, ETNK1, PGBD4, THAP5, AC156455.2, KCNA7, HNRNPA1P54, NPFFR1, CLIP1, GOLM2, ZNF891, TLK1, E2F5, MDM4, TTC28, ZNF969P,
PAPOLG, CATSPER2, HSPA4, MED28, ABRAXAS1, AP4S1, CHST12, SKIL, FBXO48, CA5A, SRGAP3, TNRC6B, HYCC2, SPIB, LMOD3, WFDC1, DLEU1, ZNF493, RAB12, SLC24A4, P2RX5-TAX1BP3, ZFP82, KIF6, ZNF430, IDO2,
CTC-281F24.3, OPRD1, RP4-569D19.5, FBXO27, LRRC57, TOGARAM2, ZKSCAN3, PRRG3, FGD2, PPARA, GRAMD4P3, SCAND2P, KIR3DX1, ZNF793, ZNF382, MCF2L2, ZNF674, EPM2AIP1, EXOSC6, RRP15, RP11-648O15.1, LRRK1, CFAP92, ZNF43, DCAF16,
XPNPEP3, ZNF486, RHD, ARL10, MRPL42, FER1L5, CATSPERG, NEGR1, SGK3, MTCO2P8, ZNF570, ZNF766, CFAP97D1, CD38, GPALPP1, SLC35A3, AC000111.5, SLC30A2, SH2D3A, ZNF70, RP11-229P13.2, LILRA2, MORC2, SPG7, ARIH1,
SLC27A5, CLEC7A, TCEANC2, ZNF774, CYP3A5, ZNF611, AC092580.2, GPLD1, RP11-111M22.2, ASB3, PDZD8, TRIM38, SLC25A16, MBTD1, ZNF677, MLLT3, C3orf70, WDR31, SLC30A4, ATRX, ME2, GTF2IRD2, NIBAN3, RP11-536P16.3, ZNF273,
FRRS1L, CROCCP3, OPRM1, NEDD9, CHRNA7, CA5B, ZNF568, CARF, RP11-812E19.9, SLC5A4P1, ZBTB25, ZNF785, RP11-586D19.1, RFPL4AP3, ZNF345, ZNF708, SNX27, RP11-307A17.2, FAABTP, CD226, KCNMB1, TTC39B, DCUN1D1, HCAR1, C3orf62,
GYG2P1, ZNF234, PLA2G2D, ZNF253, ARL17B, N4BP2, NCMAP, AP003068.18, XIAP, HOOK3, RSKR, ZNF826P, SLC71A3P, ZNF829, ZFP14, ADCY2, SPN, SFXN2, SLC14A2, RP11-191A15.4, HSPBAP1, DISP2, TYW5, PFN1P2, ZNF714,
PDE6A, RP11-252C24.2, ELK4, ZNF626, NAIP, RP11-10O17.1, PGGT1B, INTS6, CFAP68, SH3BP2, CNOT2, TMEM170A, NWD1, ZNF587, SLC4A5, ZNF7, ADGRF1, RP11-698E18.1, P2RX7, GIPR, RP11-762H8.2, SEC14L6, AC010287.1, UPB1, TERF1
